Organism: Mus musculus
Source: miEAA, GO Annotations indirect mature

microRNAs (13):
mmu-miR-5119 mmu-miR-3970 mmu-miR-5120 mmu-miR-126a-5p mmu-miR-26a-5p mmu-miR-26b-5p mmu-miR-410-3p mmu-miR-1892 mmu-miR-344d-3p mmu-miR-344e-3p mmu-miR-19a-3p mmu-miR-340-5p mmu-miR-19b-3p

microRNA set: regulation of cholesterol efflux (GO:0010874)
